developmental and epileptic encephalopathy 56
Rattus norvegicus, Alliance of Genome Resources disease annotations

A developmental and epileptic encephalopathy characterized by early-onset seizures in most patients, intellectual disability, and variable behavioral abnormalities that has material basis in heterozygous mutation in the YWHAG gene on chromosome 7q11.

Identifier: DOID:0080282
Synonyms: DEE56; early infantile epileptic encephalopathy 56; EIEE56; YWHAG-RELATED CONDITION
Parent terms: is a early infantile epileptic encephalopathy; is a autosomal dominant disease; is a developmental and epileptic encephalopathy
Evidence codes: IEA electronic annotation

Associated genes (1):
- Ywhag (tyrosine 3-monooxygenase/tryptophan 5-monooxygenase activation protein, gamma): implicated via orthology, IEA based on YWHAG (Hsa)
